Organism: Mus musculus
Source: Mouse Genome Informatics, Mammalian Phenotype annotations of single-gene genotypes

Genes whose perturbation gives this phenotype (1):
- 4933425B07Rik (RIKEN cDNA 4933425B07 gene): 4933425B07Rik<Tn(pb-Act-RFP)1.1Zhu>/4933425B07Rik<Tn(pb-Act-RFP)1.1Zhu> PMID:33681192

Phenotype: decreased renal tubule number
fewer of the loops of Henle, the proximal convoluted tubules or the distal convoluted tubules
Identifier: MP:0000524
Synonyms: reduced number of renal tubules; reduced renal tubule number
Parent terms: is a abnormal renal tubule morphology
